# negative regulation of alpha-beta T cell activation

Organism: Macaca mulatta
Source: Gene Ontology annotations
Aspect: biological process
Evidence codes: IBA biological aspect of ancestor; IEA electronic annotation; ISS sequence or structural similarity

Any process that stops, prevents, or reduces the frequency, rate or extent of alpha-beta T cell activation.

Genes annotated directly (5):
- LOC106993942 (galectin-9B): involved in, IEA
- VSIR (V-set immunoregulatory receptor): involved in, IBA
- LOC100427967 (galectin-9): involved in, IEA
- LILRB1 (leukocyte immunoglobulin like receptor B1): involved in, ISS
- LGALS3 (galectin 3): involved in, IEA

Further genes annotated to more specific terms (27):
- SOCS5 (suppressor of cytokine signaling 5)
- RC3H1 (ring finger and CCCH-type domains 1)
- TBX21 (T-box transcription factor 21)
- RUNX3 (RUNX family transcription factor 3)
- DAPL1 (death associated protein like 1)
- RC3H2 (ring finger and CCCH-type domains 2)
- FOXP3 (forkhead box P3)
- TNFRSF14 (TNF receptor superfamily member 14)
- STAT5A (signal transducer and activator of transcription 5A)
- SOCS1 (suppressor of cytokine signaling 1)
- CD274 (CD274 molecule)
- IL2 (interleukin 2)
- ARG2 (arginase 2)
- CD69 (CD69 molecule)
- TARM1 (T cell-interacting, activating receptor on myeloid cells 1)
- GLI3 (GLI family zinc finger 3)
- HFE (homeostatic iron regulator)
- CBFB (core-binding factor subunit beta)
- ANXA1 (annexin A1)
- SMAD7 (SMAD family member 7)
- ZC3H12A (zinc finger CCCH-type containing 12A)
- IHH (Indian hedgehog signaling molecule)
- ZBTB7B (zinc finger and BTB domain containing 7B)
- TWSG1 (twisted gastrulation BMP signaling modulator 1)
- CD300A (CD300a molecule)
- LOXL3 (lysyl oxidase like 3)
- ASCL2 (achaete-scute family bHLH transcription factor 2)

Identifier: GO:0046636
Synonyms: down regulation of alpha-beta T cell activation; down-regulation of alpha-beta T cell activation; downregulation of alpha-beta T cell activation; negative regulation of alpha-beta T lymphocyte activation; negative regulation of alpha-beta T-cell activation; negative regulation of alpha-beta T-lymphocyte activation
Parent terms: is a regulation of alpha-beta T cell activation; is a negative regulation of T cell activation
Regulates: negatively regulates alpha-beta T cell activation
Child terms with annotated genes: negative regulation of alpha-beta T cell differentiation (19); negative regulation of alpha-beta T cell proliferation (9); negative regulation of NK T cell activation (3); negative regulation of CD4-positive, alpha-beta T cell activation (22); negative regulation of CD8-positive, alpha-beta T cell activation (7)
